GO term: positive regulation of cytokine-mediated signaling pathway
Species: Homo sapiens
Database: Gene Ontology annotations
Description: Any process that activates or increases the frequency, rate or extent of a cytokine mediated signaling pathway.
Identifier: GO:0001961
Synonyms: positive regulation of cytokine and chemokine mediated signaling pathway; positive regulation of cytokine mediated signaling pathway; positive regulation of cytokine mediated signalling pathway; up regulation of cytokine mediated signaling pathway; up-regulation of cytokine mediated signaling pathway; upregulation of cytokine mediated signaling pathway
Parent terms: is a regulation of cytokine-mediated signaling pathway; is a positive regulation of signal transduction; is a positive regulation of response to cytokine stimulus
Regulates: positively regulates cytokine-mediated signaling pathway
Child terms with annotated genes: positive regulation of type II interferon-mediated signaling pathway (4); positive regulation of type I interferon-mediated signaling pathway (18); positive regulation of chemokine-mediated signaling pathway (3); positive regulation of interleukin-6-mediated signaling pathway (3); positive regulation of interleukin-2-mediated signaling pathway (1); positive regulation of interleukin-4-mediated signaling pathway (3); positive regulation of macrophage colony-stimulating factor signaling pathway (1); positive regulation of tumor necrosis factor-mediated signaling pathway (17); positive regulation of macrophage migration inhibitory factor signaling pathway (2); positive regulation of interleukin-18-mediated signaling pathway (3)
Aspect: biological process
Evidence codes: IBA biological aspect of ancestor; IC inferred by curator; IDA direct assay; IEA electronic annotation; IMP mutant phenotype

Genes annotated directly (9):
- AXL (AXL receptor tyrosine kinase): involved in, IDA (occurs in hematopoietic multipotent progenitor cell) PMID:18840707
- CD74 (CD74 molecule): involved in, IMP PMID:12782713; IBA; IEA
- PARP9 (poly(ADP-ribose) polymerase family member 9): involved in, IEA
- GAS6 (growth arrest specific 6): involved in, IMP (occurs in hematopoietic multipotent progenitor cell) PMID:18840707
- AGPAT2 (1-acylglycerol-3-phosphate O-acyltransferase 2): involved in, IC PMID:9212163
- AGPAT1 (1-acylglycerol-3-phosphate O-acyltransferase 1): involved in, IC PMID:9212163
- TRIM44 (TRIM family member 44): involved in, IDA (part of defense response to virus) PMID:23460740
- TSLP (thymic stromal lymphopoietin): involved in, IDA PMID:11418668; IBA
- IL7 (interleukin 7): involved in, IDA PMID:11418668

Further genes annotated to more specific terms (49):
TRIM41, PRKN, HSPA1A, C1QTNF4, USP29, STING1, CASP1, HSPA1B, NLRP6, MAVS, CD40, RNF185, RIPK1, ADAM10, TRAF2, CDK5R1, IRGM, TXK, TRIM6, NRDC, ADAM17, RBM47, CXCR4, CSF1, CD300LF,
ZBP1, EDN1, PARP14, CASP4, TICAM2, TBK1, TREM2, TRIM56, TRIM32, IKBKE, USP27X, FADD, EZR, RNF220, GFI1, UBE2K, MMP8, NLRC5, MIR1246, CPNE1, LAPTM5, HIF1A, MMP12, WNT5A
